Factor: CNOT3 (CCR4-NOT transcription complex subunit 3)
Species: Homo sapiens
Database: ChIP-Atlas target genes
Method: ChIP-seq peaks within 1 kb of the transcription start site, averaged over public experiments; at most 1,000 genes are listed

Genes ranked by mean peak score (1000):
NBPF1, CATSPERE, SUPT20H, RBKS, BABAM2, STK4, VWA8, RPS20, NDFIP2, IPO9, SPATA2, RGL1, ATP6V1C1, TLR5, C2CD5, NPL, NET1, C9orf72, LYPLAL1, TMEM106B, LIMA1, ASL, ETNK1, ZBTB37, FOCAD,
ALG5, BRAF, CHUK, RBM26, DERA, PPFIA4, NUDT4B, CHMP4B, DNAJC3, CD274, PRKAB1, CARS2, SPATA6, RABL2B, PCNA, CDS2, UHMK1, KLF5, ACTN4, JAK2, SPATC1L, ERI3, PON2, SRI, SLC25A32,
DCAF13, GEM, CRLS1, TSEN15, PRDM1, VAPB, DEDD, NOMO2, FAM149B1, ECD, GOLGA5, COXFA4, IQSEC3, TBC1D14, SESN1, METTL25B, ISG20L2, AASS, ATOSB, COG6, SUCO, SEC61G, NCAPD2, MRPL51, STK38L,
PRKCQ, PUM1, PIP4K2C, CPT2, PYURF, PIGY, HERC3, UBE2H, RRP7A, EML4, SSB, SFR1, SEC31A, ZMAT3, LIMK2, CHMP5, CERS5, BAG1, ZHX3, RCL1, C2orf69, RABIF, ASXL2, ZNF699, IL6R,
ATP5F1A, AP1S1, RNF139, OGDH, GPATCH8, RASA4, TRPC4AP, IARS2, CHMP4C, VPS26A, SVBP, ERMAP, TM7SF3, RTF2, CCZ1B, RGS2, MICU2, SMG9, SARAF, HIBADH, PHF11, ZFP69B, RABL2A, FRAT1, COG2,
WASHC5, NSMCE2, ACO1, GSK3A, TCAF2, CDC73, GTF2IRD2B, ZNF71, PLBD2, PIK3R1, POM121, NUDT15, UNC13B, STEAP2, LOC100289561, PAK4, DCT, USPL1, STX6, HMGB1, WDHD1, SPRING1, SOCS4, RNFT2, ASPH,
ANGEL1, PLAA, IFT74, SWAP70, PGAP1, FSIP1, OPN3, IFT81, CHML, ST6GALNAC3, SGK3, IMMP2L, AQP3, SLC20A1, MATCAP2, FLOT1, ANLN, GTF2B, LSM8, ITPRIP, NIPSNAP1, GORASP2, ESRRG, ERBB2, RAB11FIP2,
DYNC2I1, CSPP1, RABGEF1, NUB1, DUS4L-BCAP29, DUS4L, COG5, ACSL3, MMD, PTPN4, MTRF1L, SMIM12, SIGMAR1, MLF2, CD55, USP14, RASA4B, EFHC1, CDC37L1, CBLL1, ZNF782, USF1, OSBPL9, ZNF384, TEX10,
SECISBP2, IFT88, RAB33B, KRIT1, GPC5, ANKIB1, STK32C, LRRC27, EEPD1, DPP9, COPS8, FAM221A, ARHGEF39, SLC25A15, NDUFAF6, LENG8, HEXIM2, COMMD8, TBC1D7-LOC100130357, TBC1D7, SAXO1, RRAGA, NFIB, MICOS10-NBL1, MICOS10,
HNRNPLL, FBXO48, APLF, ADSS2, TDRD3, POLR2M, ITM2B, EBPL, CYP2J2, FRA10AC1, FBL, PSPH, FANK1, CCT6A, YWHAB, MINK1, ZDHHC21, SMC5, LRRC37A3, DMWD, VEZT, FGD6, CHAMP1, CEP55, TTC39B,
TPP2, RSBN1L, SLC61A1, ZNF624, RAB5IF, LSM6, ADCK1, NUDT4, NAA25, MCCC2, ABCF1, TMEM260, MARCHF2, ERLIN1, RNF114, RFESD, GFPT1, CCDC146, PEX5, CRACR2A, CCDC7, STARD3NL, NEK5, NDE1, MARF1,
FDFT1, DNAJC27, DHRS12, TMEM17, SZT2, MED8, NUS1, CS, HDAC1, DISC1, WWP1, SNX16, SLC46A3, FAM91A1, SMNDC1, CARD11, ATP7B, ALG11, URGCP, UBE2D4, SAMHD1, ZNF181, VMA12, TMEM150A, POLDIP2,
OLA1, KATNAL1, COQ2, ARHGEF35, TIGAR, EFCAB13, ZNG1E, ZNG1C, SPINT2, PLEK2, FAM135A, DTX2, AFTPH, STYXL1, STXBP3, SMIM10L1, PRH1-TAS2R14, MARS2, GPAM, FBXL13, ARMC10, SLC38A12, THAP9, TECPR2, NAT9,
CKS2, CINP, DYNLT2, SIL1, NAPA, ERMARD, TMED9, RNF24, EIF2D, WDR91, LSM2, CRYZL2P-SEC16B, ZFAND2A, TNFAIP8, PARP4, SLC68A1, EPHX2, CCDC91, UBXN2B, PCTP, GPCPD1, CCN3, ATP5F1E, VPS37B, TRAM2,
PRPF38B, LMTK2, TTC12, PDK4, MTHFD2L, BPHL, BICD1, RAB21, PDXDC1, CCDC126, ARPC5, SP2, SEMA3C, PROSER1, PANK2, NHLRC3, GTF2IRD2, SARS1, RPIA, PDIA6, HIVEP3, RCBTB2, RAB4B, ETS1, AP3S1,
TDRD5, RAC1, NANS, KDELR2, HDAC6, TRIM4, SLC35F5, KDM3A, DNM1L, CEP57L1, ZNF84, RB1, GTF3A, ZNF607, TRIM32, RIC8B, RHBDD1, OXGR1, NOMO3, NOMO1, MOB3B, MALSU1, HACD2, ASTN2, ZNF197,
WFDC3, P4HA1, MTAP, DNTTIP1, CCZ1, ATP6V0A2, RNF19A, TMED7-TICAM2, TMED7, XPR1, TPMT, TPK1, TMEM128, SYNRG, PGAP3, PCMT1, KDM1B, DESI2, CHD1L, TOR1B, PNPO, KLHL27, GGACT, SLC25A16, FAM185A,
CREG1, CAV1, ACBD7, TPT1, SNX8, RWDD1, PLCXD2, KIF16B, SNX3, SLC25A13, PPIL4, CD164, C1orf53, ADAR, ZNF488, WDR25, WARS1, UAP1, PUM2, NSFL1C, LHPP, TNKS2, TK1, TAF1B, ACBD6,
ZNF416, TMEM183A, QSOX1, PLEKHF2, NDUFV2, AKAP11, ZDHHC16, STAT1, NIFK, FKBP1A, EXOSC1, SCCPDH, POM121C, DNAJB2, SRSF11, MET, ASNS, ZNF441, SPRYD7, LMCD1, GRAMD2B, DACT3, AHR, SYBU, SLF2,
NSMCE3, MSI2, LPCAT3, ANK3, VDAC2, SMG5, RXYLT1, RRP36, PHETA1, CD82, USP30, TMEM71, PHF20L1, KRT18, EXT1, CCNYL1, SOCS5, SLC35H1, SDE2, BAIAP2L1, XRCC2, CACYBP, SLC30A7, RPS19, PTCD1,
POLR1E, MYLIP, EPN2, DISP1, CPSF4, C7orf25, ARHGAP19, ACSS2, NCAPH, HINT2, GLRX2, GARS1, CTBS, SAMTOR, TSLIG3C, BNIP2, RGP1, GBA2, ETV3, DTD1, CYREN, WRN, PURG, MED9, GEMIN8,
DIP2B, B4GALT3, AHCY, MED30, FAM3C, ZNFX1, UCHL3, SNX21, LYST, COMMD6, ZNF326, YWHAG, TUSC1, TMEM182, SLC67A2, GCNT1, DDX42, CCDC47, RELB, MIER1, KIZ, HENMT1, DCK, CPQ, YJU2B,
TMEM255B, TC2N, HEATR5A, AGK, PRDM4, NDRG1, FAR2, ASCC1, ANAPC16, USP32, SS18, PLD3, MOCOS, C19orf47, UBR5, PRPSAP2, PIGH, MLEC, MIOS, DEPDC1, CZIB, SLC9A8, SLC35B3, ZNF396, TESK1,
PSTK, PARM1, CXCL3, CMTR1, AUH, ATP6V0A1, TTC4, SH3BGR, QDPR, NEDD1, LCA5L, ACOX3, TFB2M, RNF34, RNF103, LYRM9, CNST, WASHC4, PSMG1, GOPC, ANKRD31, ADAM17, PKIG, NT5C3A, IFIH1,
GCA, COQ10A, CCDC107, ACADVL, POLR2D, PLPP5, PEX7, PELO, ITGA1, TUBA1C, UBE2D3, PHF20, CTHRC1, AHI1, ERO1B, IRF6, H2AZ2, XBP1, THOC3, TECPR1, PRPF19, PI4KB, PEX6, ELAPOR1, DEPTOR,
CFAP276, SLC4A8, MIPOL1, GALNT6, FAM162A, MIX23, ANKAR, AFF1, STX7, SHMT1, PIKFYVE, PAM, INPP5B, DMTF1, SYPL1, RGPD6, TIGD1, RNF115, POLR3C, NOD1, HECA, EIF4E2, RTKN2, RC3H2, PAXBP1,
KCNJ2, GOLGA1, BORCS5, SLC12A9, NANP, IMMT, BCL3, TOM1L2, SNX5, SLC35B1, SHBG, PRKG1, PPP2R5A, PHF14, MGME1, FXR2, DSCC1, DRC3, CSNK1A1, CLPTM1, ALG1, AHCYL1, USP45, SNX27, RGS9,
PLAGL1, NFASC, ZNF428, TMEM9, SIRT5, PRELID3B, MAP3K14, CDK5RAP1, CDK19, AMD1, ZNF527, RPP25L, PEA15, NOL8, HIP1, FZR1, CPE, CENPP, UGGT2, TSN, LAP3, KLF7, ENGASE, EIF2AK1, ARF4,
ACADS, SDCBP, GATAD2A, GAPDH, FBXW2, EIF4G2, DIAPH1, PHAF1, ATP1A1, ARHGAP22, MAVS, GPR180, ZNF706, URGCP-MRPS24, STK40, CSRNP2, CARNMT1, ATP6V1B2, ZNF862, WIPI2, SMPDL3A, PDS5B, MED25, LRRD1, HOMEZ,
CHMP7, CDK18, ARHGEF5, PSMG3, LSM4, ELAC2, CBLB, NOPCHAP1, ZNF595, ZNF302, XPO4, TTC13, SUCLG2, PLEKHB2, MCM10, FSD1L, EBAG9, COPG2, CISD2, TRMT44, TMEM237, REXO4, PDAP1, NBN, LY75-CD302,
LY75, INO80, HNRNPM, DNAJC10, BUD31, TSC22D1, SREK1, SMIM14, FAAH, B9D1, FAABTP, SPDYE14, SPDYE10, PSMD3, PET117, PCMTD1, KAT14, ZNF18, RBM48, PEX1, PCOTH, MIPEP, MAPKAPK5, IL11RA, ERCC3,
CSRP1, TUBGCP3, TMX4, NRL, MRPL15, FNDC3A, ENHO, ZC2HC1C, WTAP, SPG11, SOD2, RNF220, NOTCH2NLC, NOTCH2NLA, GSKIP, CLN5, ATG2B, ACYP1, ZNF599, UBE2O, TM2D2, TES, STRIP1, PIAS1, MTARC2,
MOSPD3, MLH3, COMMD7, CD9, ADAM9, AANAT, TRAFD1, TOMM40, THUMPD2, SRSF5, SLC8B1, MPHOSPH6, GMDS, GIPC1, DIABLO, FAM120B, CAST, BCL7B, ZDHHC20, ST7, PCNX2, KLHL12, BLTP2, FIGNL1, CCSER2,
TXNDC11, RMDN1, RAP1B, ATG14, VAC14, PCBP2, OXR1, KIF3B, CCDC186, ARL5A, TBK1, STRN3, KLHL9, GSR, BTBD3, AP4S1, ANKFY1, SVIP, RALGAPB, PLBD1, PDP1, NIPA2, EIF3F, THNSL1, SAXO2,
RC3H1, PRKAR1A, PDLIM5, ERCC1, EFL1, CGN, ATL2, ADAMTSL4, TXLNA, IKZF4, ENTPD6, CRY2, CDKL1, AACS, TECR, RAP1A, NOS1AP, MARCHF10, H2BC21, H2AC21, H2AC20, DNAJB1, TTC23, SERTAD3, NOL7,
NCALD, LRRC28, CAPRIN2, BAX, ZNF652, TRAPPC3, SLC35D4, SLC40A1, KMT2E, KIAA0319, KCTD3, ALDH1B1, TTPA, CLASP2, VAMP4, URB2, TAF5L, PGBD2, NRBF2, HEATR6, GSN, C6orf89, ACTR5, ZMYM5, SNAPC3,
SAE1, RBM11, ORC5, KATNA1, IKBIP, EGLN3, APAF1, ZFYVE1, UBA5, TTLL11, SRSF4, NINJ2, ERCC6, EFCAB14, COPS6, CGRRF1, ACAD11, ABLIM1, WASL, VPS13C, TULP3, RHEBL1, PSMD2, JTB, HTATIP2,
ATP6V0E1, SAMD8, PTPN1, PBX4, ODF2, FBXL2, FAM13C, CEP350, ODAD1, TUT7, TGFBR2, SUMF1, SMIM8, SLC25A40, RWDD3, RAD52, POLD1, LNPK, LIPA, IRF8, DBF4, TMEM214, PFDN4, GHITM, FXN,
FOXP1, ABRACL, YOD1, UBA2, RNF31, PSME2, PCCA, MCM3, AKAP5, ZSWIM7, TTC19, SACS, PRUNE1, POFUT1, PLAGL2, PDHB, NFRKB, MINDY1, KXD1, COX20, AVPI1, ACYP2, ABI1, SPTLC2, OTUD7B,
NT5DC1, DBNDD2, BZW1, RASL11A, PHF3, PCLO, NUCKS1, HMCN1, HLCS, FEM1B, CNDP2, ZNF558, STK3, RBMXL1, RABGGTA, PCMTD2, NAXD, KYAT3, GDPD1, FAM47E, STAMBPL1, RRP8, MMAA, ILK, ENTPD4
